Organism: Homo sapiens
Source: miEAA, miRWalk GO mature

microRNAs (42):
- hsa-miR-221-3p
- hsa-miR-217-5p
- hsa-miR-216a-5p
- hsa-miR-18a-5p
- hsa-miR-1-3p
- hsa-miR-519d-3p
- hsa-miR-200c-3p
- hsa-miR-141-3p
- hsa-miR-214-3p
- hsa-miR-20a-5p
- hsa-miR-26b-5p
- hsa-miR-106b-5p
- hsa-miR-26a-5p
- hsa-miR-181b-5p
- hsa-miR-494-3p
- hsa-miR-196a-5p
- hsa-miR-23a-3p
- hsa-miR-16-5p
- hsa-miR-23b-3p
- hsa-miR-519c-3p
- hsa-miR-29b-3p
- hsa-miR-17-5p
- hsa-miR-193b-3p
- hsa-miR-200b-3p
- hsa-miR-107
- hsa-miR-122-5p
- hsa-miR-148b-3p
- hsa-miR-93-5p
- hsa-miR-144-3p
- hsa-miR-22-3p
- hsa-mir-106a
- hsa-miR-19a-3p
- hsa-miR-378a-3p
- hsa-miR-200a-3p
- hsa-miR-429
- hsa-miR-222-3p
- hsa-miR-21-5p
- hsa-miR-19b-3p
- hsa-miR-519a-3p
- hsa-miR-29a-3p
- hsa-miR-103a-3p
- hsa-mir-106b

microRNA set: GO0097105 presynaptic membrane assembly
